pilomatrixoma
Xenopus tropicalis, Alliance of Genome Resources disease annotations

A tumor composed of cells resembling those of the hair matrix, which undergo 'mummification' and may calcify. It is a relatively uncommon tumor, which may occur at any age from infancy. The majority of patients are under 20, and females are affected more than males. The lesion is usually a solitary deep dermal or subcutaneous tumor 3-30 mm in diameter, situated in the head, neck, or upper extremity. (From Rook et al., Textbook of Dermatology, 4th ed, p2401)

Identifier: DOID:5374
Synonyms: benign pilomatricoma; benign pilomatrixoma; Calcifying Epithelioma of Malherbe; Epithelioma Calcificans Of Malherbe; Malherbe calcifying epithelioma; pilomatricoma
Parent terms: is a hair follicle neoplasm; is a Basal Cell Neoplasms
Evidence codes: IEA electronic annotation

Associated genes (1):
- ctnnb1 (catenin beta 1): implicated via orthology, IEA based on CTNNB1 (Hsa)
